Organism: Homo sapiens
Source: Enrichr library Rummagene signatures
Set type: gene sets mined from supplementary tables of open-access papers
Resource: https://rummagene.com/

Labelled up (42):
- AFF2 (ALF transcription elongation factor 2)
- CCNG1 (cyclin G1)
- CHIC2 (cysteine rich hydrophobic domain 2)
- CHPT1 (choline phosphotransferase 1)
- CNN3 (calponin 3)
- CRYAB (crystallin alpha B)
- CYBRD1 (cytochrome b reductase 1)
- EEA1 (early endosome antigen 1)
- EFHD1 (EF-hand domain family member D1)
- EVA1C (eva-1 homolog C)
- FMO2 (flavin containing dimethylaniline monoxygenase 2)
- FMO3 (flavin containing dimethylaniline monoxygenase 3)
- FOXN3 (forkhead box N3)
- GADD45A (growth arrest and DNA damage inducible alpha)
- GNG12 (G protein subunit gamma 12)
- GRAMD2B (GRAM domain containing 2B)
- H2BC5 (H2B clustered histone 5)
- INPP4B (inositol polyphosphate-4-phosphatase type II B)
- KLHL24 (kelch like family member 24)
- MUC16 (mucin 16, cell surface associated)
- MXRA7 (matrix remodeling associated 7)
- NFIA (nuclear factor I A)
- OSBPL8 (oxysterol binding protein like 8)
- PCGF5 (polycomb group ring finger 5)
- PCNP (PEST proteolytic signal containing nuclear protein)
- POF1B (POF1B actin binding protein)
- PPP1CB (protein phosphatase 1 catalytic subunit beta)
- PRKAA2 (protein kinase AMP-activated catalytic subunit alpha 2)
- PTPRZ1 (protein tyrosine phosphatase receptor type Z1)
- RARB (retinoic acid receptor beta)
- RPS27L (ribosomal protein S27 like)
- SEC62 (SEC62 preprotein translocation factor)
- SETBP1 (SET binding protein 1)
- SH3D19 (SH3 domain containing 19)
- SKAP2 (src kinase associated phosphoprotein 2)
- SLC16A7 (solute carrier family 16 member 7)
- SYTL4 (synaptotagmin like 4)
- TSPAN8 (tetraspanin 8)
- USP53 (ubiquitin specific peptidase 53)
- WASL (WASP like actin nucleation promoting factor)
- ZBTB20 (zinc finger and BTB domain containing 20)
- ZEB1 (zinc finger E-box binding homeobox 1)

Gene set: PMC7584866-12041 2020 1233 MOESM1 ESM.xlsx-Supplementary Table 1-Up-regulated Genes
Study: PMC7584866
